Organism: Xenopus tropicalis
Source: Alliance of Genome Resources disease annotations
Evidence codes: IEA electronic annotation

Associated genes (1):
- kremen1 (kringle containing transmembrane protein 1): implicated via orthology, IEA based on KREMEN1 (Hsa)

Disease: ectodermal dysplasia 13
An ectodermal dysplasia characterized by severe oligodontia accompanied by anomalies of hair and skin that has material basis in homozygous or compound heterozygous mutation in the KREMEN1 gene on chromosome 22q12.1.
Identifier: DOID:0111650
Synonyms: ECTD13; ectodermal dysplasia 13, hair/tooth type; KREMEN1-RELATED DISORDER
Parent terms: is a autosomal recessive disease; is a ectodermal dysplasia
